Organism: Danio rerio
Source: Alliance of Genome Resources disease annotations
Evidence codes: IEA electronic annotation

Associated genes (2):
- nfixa (nuclear factor I/Xa): implicated via orthology, IEA based on NFIX (Hsa), Nfix (Mmu)
- nfixb (nuclear factor I/Xb): implicated via orthology, IEA based on NFIX (Hsa), Nfix (Mmu)

Disease: Malan syndrome
A bone development disease that is characterized by overgrowth, advanced bone age, macrocephaly, and dysmorphic facial features and that has material basis in heterozygous mutation in the NFIX gene on chromosome 19p13.13.
Identifier: DOID:0112102
Synonyms: Malan overgrowth syndrome; MALNS; SOTOS2; Sotos syndrome 2
Parent terms: is a autosomal dominant disease; is a bone development disease
